WIZ (WIZ zinc finger)
Homo sapiens, ChEA3 tissue library, all tissues

Content: genes co-expressed with the factor in samples of this tissue

Co-expressed genes (300):
ZFAND3, TRAF7, TTLL12, GOLGA2P7, SCAF1, ZC3H7B, ABHD16B, ZDHHC8, PRRC2A, SNX8, KMT2D, TBC1D13, TSPAN17, KRT18P34, SCRIB, MAZ, KHSRP, EDEM1, CEP170B, CAPN15, RAI1, CH17-39B16.5, SKI, ATN1, SCAP,
FBXL19, TRIM69, FAM149A, TAOK2, SBF1, BAG6, AKT1S1, NACC1, U2AF2, ATXN2L, PCNX3, NCOR2, RP11-1212A22.1, CIC, ERF, HNRNPUL1, MLLT1, HCFC1, PRR12, MGAT4B, INTS1, INF2, CHERP, AP3D1, MTA1,
REXO1, PPP2R3B, ZNF598, CENPB, ATXN7L3, STRN4, BTBD2, UPF1, SH3GL3, MGAT5, AKT1, CARM1, SPINDOC, MEGF8, ZNF865, PTPN23, FBRSL1, TRIM28, ANKRD52, PTBP1, SF3A2, LRP3, RAVER1, TMEM259, CLPTM1,
CLUH, SUPT5H, SPRED2, GTPBP1, TMEM184B, GNB2, SELENON, SLC4A2, FBRS, PRKCSH, SETD1B, DVL3, CDK16, EIF4G1, CNOT3, CDC42EP1, SLC38A10, IRAK1, RANGAP1, SIN3B, VARS1, PRRC2B, EEF2, INPPL1, SREBF2,
CDC42BPB, GANAB, BCL9L, KLF16, SDF4, EPN1, GATAD2A, LONP1, PIP5K1C, TNPO2, PTPA, PIEZO1, SETD1A, ZNF768, BCAR1, SZRD1, ILF3, ACTN4, ZMIZ2, PTMS, GNB1, PIK3R2, UCK2, RNF40, NELFB,
KCNJ18, SRCAP, NDST1, GIPC1, ANAPC2, NFIC, MYO1C, CIZ1, GSK3A, DVL1, MBD3, PRPF19, MINK1, CAPNS1, UBA1, RAB35, RIMS4, ABL1, PHRF1, RAPGEF1, PLXNB2, SYDE1, RAB43, AC025263.3, CALM3,
SMG5, LMNB2, LLGL1, ZNF777, KDM5C, SEPTIN9, TNRC18, MLLT6, KLC2, PKD1P1, DHX37, SAMD4B, SEC61A1, PPP6R1, CNOT12, SEC16A, MAPK8IP3, SYMPK, TBC1D9B, HNRNPL, POM121, RAD23A, CPSF1, REPIN1, GRINA,
GUSBP8, FAM168B, GUSBP6, ATAD3A, H2AX, PRR16, MYBBP1A, RP11-958N24.1, SRRM2, TBC1D10B, DCAF15, SENP3, NFE2L1, B4GALT2, ZNF629, CSNK1E, CPSF1P1, DNM2, RP11-341D18.5, PRKACA, KIF1C, TTYH3, MAP2K2, HDGF, GCN1,
SF1, TCF3, LZTS2, KMT2B, SNRNP70, CSNK1G2, SART1, LRRC45, FSCN1, PKN1, CTDNEP1, IRF2BP1, MICALL1, HGS, NCLN, JAG2, DAPK3, POLR2A, PPP1R12C, SMPD4, SLC2A4RG, RNF187, LRRC59, SACK1H, SLC39A7,
CHPF, MGRN1, FGFRL1, INO80E, TBCD, GIT1, SCARF2, LRFN4, MPRIP, SLC27A4, POLRMT, MOGS, RUSF1, FKBP10, CCAR2, DOT1L, RPS6KA4, ULK1, YKT6, TBC1D16, PLXNA1, MAP7D1, ZNF358, CCND1, TSC2,
GTF3C1, NEURL4, ZNF316, SUPT6H, GPC1, ILRUN, SH3GL1, PRPF8, PPP1R14B, ATP13A1, MYH9, HDLBP, INCENP, APH1A, DAG1, SMARCD1, CD276, CTB-50L17.10, CHPF2, PPP1R13B, EVC, ELAVL1, ZBTB12, HIRA, NLGN2,
ARFGAP1, EIF3B, XAB2, HSF1, LARP1, DDX54, COL6A1, ARHGAP35, NIBAN2, TMEM63B, FLII, ZNF787, USP5, NUCB1, ZNF205, PSMD3, GS1-124K5.12, SLC52A2, CD81, RAB1B, FUS, SH3BP5L, BSG, MXD4, MTSS2
